# ZNF683 (zinc finger protein 683)

Organism: Homo sapiens
Source: ChEA3 tissue library, upper GI
Content: genes co-expressed with the factor in samples of this tissue

Co-expressed genes (300):
NCF4 ARHGAP4 RP11-304F15.5 RP11-63K6.4 RP1-161C16.1 RP11-692M12.5 CTD-3141N22.1 AC092638.1 RP11-392O18.2 RP11-227H15.7 RP11-342F17.1 RPSAP44 MED26 RP11-178L8.4 EEF1GP7 RP11-317B17.3 ITGAD AC092641.2 GRID2IP PMCH AC108463.2 RPS26P6 RP11-120B7.1 RPL7P25 TPT1P4
RNASE1 MRPL53P1 IL17RB GMPSP1 RPL7P26 IL1RAP RP11-157G21.2 RP11-548K12.2 TNF VLDLR TAF3 RP11-101O6.2 RPS11P5 ADGRG5 CTC-563A5.4 CD300LB ABCD2 GS1-184P14.2 IL4I1 SCB-64M4.1 RP1-159A19.3 RPS26P13 RPL21P107 MRPS36P1 TMEM253
CCR5 PABPC3 SLC25A20 AC008759.1 CCT8P1 FPR1 RPL35AP15 LYVE1 RP11-333E13.2 RPSAP69 WDFY4 TFEC MMAA HHEX N4BP2L1 RP11-214O14.1 ATF5 FOLR2 SPATA9 RP11-368M16.6 PRELID3A KTI12 DOK2 LTC4S HSPA8P14
RPL32P31 RPS15AP12 GPR171 VSIG4 LPAR5 COBL RPL13P2 RP11-266K4.1 STX11 TRMT44 C19orf38 CTD-2290C23.2 RP11-460G11.2 RP3-522P13.1 EEF1DP1 GPR183 RP11-1094M14.1 PANO1 ZNF496 RP11-568J23.1 RABGGTA MTRES1 GMCL1P2 RPL29P19 FPR2
P2RY14 GIT2 SLC46A3 GALNT10 KLHDC7B SCN4B NDUFS2 SIGLEC7 OR6C4 RP11-93H12.3 CTD-2315A10.2 HLA-DPB2 PLD4 AC245015.1 THEMIS CTD-2651B20.4 CD200R1L CEP57L1P1 RP11-678D18.1 CTC-448F2.3 HCST RP11-166B14.1 RP11-451O13.1 IL15RA RPL21P109
RETN RP11-297L17.6 RP11-440K22.1 TEKT5 MS4A4A VMO1 RNF144B RP13-75G22.1 RP11-432F4.2 SPACA9 C1orf56 RP11-296O14.1 CD36 RCSD1 PPP4R3A SLC22A10 F13A1 GAPDHP39 FCGRT EZH1 PRDM9 WASH4P HPGDS KANK4 BMS1P13
RPS14P8 SLC25A38 IL10RA TNFRSF11B RP11-134F2.7 CSF1R MCUR1 LAIR1 RP11-299J3.6 CTD-2073O6.1 RP11-204K16.1 TLR1 RPSAP70 RP11-844P9.2 CTC-260E6.2 TYROBP AC105399.2 RPSAP5 IQCN RP11-570P14.1 KIF17 AC108039.1 C19orf81 RPL5P10 RP13-33H18.1
AD000671.6 OVGP1 RP11-731J8.1 RNASE6 IRF5 CASS4 CD86 RPL12P33 MS4A6A DENND1A OR10R1P U2AF1L4 RP11-83J16.1 ABCG2 RP11-446E24.4 FMNL1 EAF2 AC069257.6 FTH1P16 ASCL2 BIN1 B4GALT3 NCF1B LAMP5 ATP8B4
IFI30 MTMR9 OR8B7P AC007560.1 RASA3 PMS2P3 SMG8 RP13-140E4.1 COX11 GSAP TIMM10B ITGB2 FCER1G TRIR FAM135B MEF2D CYRIA EVI2B BCAN THEMIS2 C1QB ZNF75D RP4-641G12.3 AMZ2 CCKBR
CXCR4 CCL4L2 TBXAS1 RPL35AP26 AC008074.1 HAAO HVCN1 RP4-633I8.3 BMF ARR3 ZNF777 DRAM2 CCR1 MS4A7 BHLHE41 RP11-34P13.15 CRLF3 HPCAL4 NAT1 SEPTIN7P7 RPSAP43 TXNP3 PSTPIP1 RP11-190G13.4 RP11-435F13.2
ARHGAP25 ZNF124 SLC19A1 MTHFD2L RP11-668G10.2 MYNN FYB1 LIPT2 RP4-700A9.1 DDIT4 HESX1 FAH RPS2P32 MTCO2P2 CTB-102L5.4 RP11-429P3.2 RPL39 PRR16 SETP20 AP000619.5 ITGA2B RP11-536C10.1 DNAJB13 KPTN KRT8P36
OR7A5 RNASEH1 KB-1592A4.16 CIAO1 MSI1 CTC-559E9.13 DDX19B NPIPB11 CHMP1B MRPL30 RP11-259P15.1 PLEK DPEP2 RP11-57G10.1 HSH2D RP11-416L21.1 IER3 ARL5AP4 IGHV3-52 TNFSF13 SLC25A38P1 ELK2AP AKR1C5P GRPEL2P2 CTD-2355J17.2
